regulation of macrophage apoptotic process (GO:2000109)
Mus musculus, miEAA, GO Annotations indirect mature

microRNAs (37):
- mmu-miR-144-3p
- mmu-miR-148a-3p
- mmu-miR-152-3p
- mmu-miR-17-5p
- mmu-miR-18a-5p
- mmu-miR-19a-3p
- mmu-miR-19b-3p
- mmu-miR-205-5p
- mmu-miR-20a-5p
- mmu-miR-214-3p
- mmu-miR-216a-5p
- mmu-miR-217-5p
- mmu-miR-21a-5p
- mmu-miR-23a-5p
- mmu-miR-26a-5p
- mmu-miR-26b-5p
- mmu-miR-301a-3p
- mmu-miR-335-3p
- mmu-miR-344d-3p
- mmu-miR-344e-3p
- mmu-miR-3473a
- mmu-miR-365-3p
- mmu-miR-369-3p
- mmu-miR-374b-5p
- mmu-miR-410-3p
- mmu-miR-466f-5p
- mmu-miR-466h-5p
- mmu-miR-466j
- mmu-miR-466m-5p
- mmu-miR-466q
- mmu-miR-486a-5p
- mmu-miR-494-3p
- mmu-miR-499-5p
- mmu-miR-568
- mmu-miR-669m-5p
- mmu-miR-687
- mmu-miR-696
